Organism: Homo sapiens
Source: Enrichr library lncHUB lncRNA Co-Expression
Set type: genes whose expression correlates most with the named gene across public RNA-seq samples
Resource: https://amp.pharm.mssm.edu/lnchub/

Genes (100):
- ABR (ABR activator of RhoGEF and GTPase)
- ACTL6B (actin like 6B)
- ADAM11 (ADAM metallopeptidase domain 11)
- ADGRB3 (adhesion G protein-coupled receptor B3)
- APBB1 (amyloid beta precursor protein binding family B member 1)
- ATCAY (ATCAY kinesin light chain interacting caytaxin)
- ATP6V1G2 (ATPase H+ transporting V1 subunit G2)
- BASP1 (brain abundant membrane attached signal protein 1)
- BRSK2 (BR serine/threonine kinase 2)
- BSN (bassoon presynaptic cytomatrix protein)
- C12orf76 (chromosome 12 open reading frame 76)
- C1orf216 (chromosome 1 open reading frame 216)
- CACNG2 (calcium voltage-gated channel auxiliary subunit gamma 2)
- CACNG8 (calcium voltage-gated channel auxiliary subunit gamma 8)
- CAMK2A (calcium/calmodulin dependent protein kinase II alpha)
- CAMKV (CaM kinase like vesicle associated)
- CDK5R1 (cyclin dependent kinase 5 regulatory subunit 1)
- CELF5 (CUGBP Elav-like family member 5)
- CHN1 (chimerin 1)
- CREG2 (cellular repressor of E1A stimulated genes 2)
- CYP46A1 (cytochrome P450 family 46 subfamily A member 1)
- DIRAS1 (DIRAS family GTPase 1)
- DLG4 (discs large MAGUK scaffold protein 4)
- DNAJC6 (DnaJ heat shock protein family (Hsp40) member C6)
- EFR3B (EFR3 homolog B)
- GABRG2 (gamma-aminobutyric acid type A receptor subunit gamma2)
- GNAO1 (G protein subunit alpha o1)
- GPRIN1 (G protein regulated inducer of neurite outgrowth 1)
- GPSM1 (G protein signaling modulator 1)
- GRIN1 (glutamate ionotropic receptor NMDA type subunit 1)
- GRIN2B (glutamate ionotropic receptor NMDA type subunit 2B)
- HPCAL4 (hippocalcin like 4)
- HRH3 (histamine receptor H3)
- JPH3 (junctophilin 3)
- KCNC1 (potassium voltage-gated channel subfamily C member 1)
- KCNJ9 (potassium inwardly rectifying channel subfamily J member 9)
- KIF3A (kinesin family member 3A)
- KIF3C (kinesin family member 3C)
- KIF5C (kinesin family member 5C)
- KLC1 (kinesin light chain 1)
- MAGEE1 (MAGE family member E1)
- MAP1A (microtubule associated protein 1A)
- MAPK8IP2 (mitogen-activated protein kinase 8 interacting protein 2)
- MAST1 (microtubule associated serine/threonine kinase 1)
- MGAT5B (alpha-1,6-mannosylglycoprotein 6-beta-N-acetylglucosaminyltransferase B)
- MMP17 (matrix metallopeptidase 17)
- MYO10 (myosin X)
- MYO5A (myosin VA)
- MYT1L (myelin transcription factor 1 like)
- NAP1L3 (nucleosome assembly protein 1 like 3)
- NAPB (NSF attachment protein beta)
- NCDN (neurochondrin)
- NRSN1 (neurensin 1)
- NRXN1 (neurexin 1)
- OTUD7A (OTU deubiquitinase 7A)
- PACSIN1 (protein kinase C and casein kinase substrate in neurons 1)
- PAX3 (paired box 3)
- PDZD4 (PDZ domain containing 4)
- PHACTR1 (phosphatase and actin regulator 1)
- PHF24 (PHD finger protein 24)
- PHYHIP (phytanoyl-CoA 2-hydroxylase interacting protein)
- PKNOX2 (PBX/knotted 1 homeobox 2)
- PRKAR1B (protein kinase cAMP-dependent type I regulatory subunit beta)
- PRRT1 (proline rich transmembrane protein 1)
- PRRT2 (proline rich transmembrane protein 2)
- PTPN5 (protein tyrosine phosphatase non-receptor type 5)
- RAB3A (RAB3A, member RAS oncogene family)
- RAB6B (RAB6B, member RAS oncogene family)
- RBFOX1 (RNA binding fox-1 homolog 1)
- RFPL1 (ret finger protein like 1)
- RTN1 (reticulon 1)
- SCN2A (sodium voltage-gated channel alpha subunit 2)
- SCN2B (sodium voltage-gated channel beta subunit 2)
- SEPTIN3 (septin 3)
- SEPTIN5 (septin 5)
- SGTB (small glutamine rich tetratricopeptide repeat co-chaperone beta)
- SH3GL2 (SH3 domain containing GRB2 like 2, endophilin A1)
- SLC12A5 (solute carrier family 12 member 5)
- SLC17A7 (solute carrier family 17 member 7)
- SLC4A10 (solute carrier family 4 member 10)
- SNAP25 (synaptosome associated protein 25)
- SNAP91 (synaptosome associated protein 91)
- SNCA (synuclein alpha)
- SNCB (synuclein beta)
- STX1B (syntaxin 1B)
- STXBP1 (syntaxin binding protein 1)
- SULT4A1 (sulfotransferase family 4A member 1)
- SVOP (SV2 related protein)
- SYN1 (synapsin I)
- SYN2 (synapsin II)
- SYNGR1 (synaptogyrin 1)
- SYNJ1 (synaptojanin 1)
- SYT16 (synaptotagmin 16)
- TMCC2 (transmembrane and coiled-coil domain family 2)
- TMEM151B (transmembrane protein 151B)
- TMOD2 (tropomodulin 2)
- TUBB4A (tubulin beta 4A class IVa)
- TYRO3 (TYRO3 protein tyrosine kinase)
- UNC13A (unc-13 homolog A)
- VXN (vexin)

Gene list: BASP1-AS1
